Organism: Homo sapiens
Source: RegNetwork

Targets (2):
ALDOA, VDR

Regulator: ZNF224 (zinc finger protein 224)
